# abnormal primary cell septum biogenesis

Organism: Schizosaccharomyces pombe
Source: PomBase single-locus phenotype annotations

A cellular process phenotype observed in the vegetative growth phase of the life cycle in which primary cell septum biogenesis is abnormal. Primary cell septum biogenesis results in the biosynthesis of constituent macromolecules, assembly, and arrangement of constituent parts of the primary cell septum during cytokinesis.

Genes whose perturbation gives this phenotype (3):
- myo2 (myosin II heavy chain myo2): myo2delta (deletion, microscopy) PMID:9182664
- smi1 (beta-glucan synthase adaptor protein Smi1): smi1-1 (amino_acid_mutation, Not assayed or wild type, microscopy) PMID:34910579
- act1 (actin): cps8-188 (amino_acid_mutation, Not assayed or wild type, microscopy) PMID:10547441

Further genes annotated to more specific terms (12):
bgs1 mad2 cdc25 cdc10 sid2 wee1 rho1 bgs4 cdc15 myp2 etd1 cdc2

Identifier: FYPO:0003890
Synonyms: abnormal primary cell septum biogenesis during vegetative growth; abnormal primary septum biogenesis
Parent terms: is a abnormal septum assembly
Child terms with annotated genes: decreased rate of primary cell septum biogenesis (2); delayed onset of primary cell septum biogenesis (7); premature primary cell septum biogenesis (5); increased rate of primary cell septum biogenesis (1)
